Organism: Homo sapiens
Source: DisGeNET, all sources
Class: Neoplastic Process

Score 0.3 or more (2):
- PIK3CA (phosphatidylinositol-4,5-bisphosphate 3-kinase catalytic subunit alpha)
- FGFR3 (fibroblast growth factor receptor 3)

Score 0.1 to 0.3 (2):
- ERCC4 (ERCC excision repair 4, endonuclease catalytic subunit)
- NTHL1 (nth like DNA glycosylase 1)

Score below 0.1, mostly text-mined (40):
- CDKN2A (cyclin dependent kinase inhibitor 2A)
- IL9 (interleukin 9)
- H3P10 (H3 histone pseudogene 10)
- EDN1 (endothelin 1)
- EGFR (epidermal growth factor receptor)
- TP53 (tumor protein p53)
- AKT1 (AKT serine/threonine kinase 1)
- ANXA1 (annexin A1)
- APC (APC regulator of Wnt signaling pathway)
- APOA1 (apolipoprotein A1)
- APOE (apolipoprotein E)
- APP (amyloid beta precursor protein)
- AR (androgen receptor)
- BCL2 (BCL2 apoptosis regulator)
- CSF2 (colony stimulating factor 2)
- CSK (C-terminal Src kinase)
- ERBB2 (erb-b2 receptor tyrosine kinase 2)
- FGF3 (fibroblast growth factor 3)
- H2AX (H2A.X variant histone)
- IL2 (interleukin 2)
- KCNE1 (potassium voltage-gated channel subfamily E regulatory subunit 1)
- KRAS (KRas proto-oncogene, GTPase)
- LGALS3 (galectin 3)
- NRAS (NRAS proto-oncogene, GTPase)
- NTRK1 (neurotrophic receptor tyrosine kinase 1)
- PIK3CB (phosphatidylinositol-4,5-bisphosphate 3-kinase catalytic subunit beta)
- PIK3CD (phosphatidylinositol-4,5-bisphosphate 3-kinase catalytic subunit delta)
- PIK3CG (phosphatidylinositol-4,5-bisphosphate 3-kinase catalytic subunit gamma)
- SLC2A1 (solute carrier family 2 member 1)
- STAT3 (signal transducer and activator of transcription 3)
- TEP1 (telomerase associated protein 1)
- TNF (tumor necrosis factor)
- TYR (tyrosinase)
- FOXN1 (forkhead box N1)
- TP63 (tumor protein p63)
- PTTG1 (PTTG1 regulator of sister chromatid separation, securin)
- PDPN (podoplanin)
- NOP53 (NOP53 ribosome biogenesis factor)
- PRECSIT (p53 regulated carcinoma associated Stat3 activating long intergenic non-protein coding transcript)
- NPS (neuropeptide S)

Disease: Seborrheic keratosis
UMLS: C0022603
